Gene set: syt1
Organism: Homo sapiens
Source: Harmonizome dataset GeneRIF Biological Term Annotations
Set type: biological term
Association: gene-biological term associations from literature-supported statements describing functions of genes
Measurement: association by literature curation
synaptotagmin I. The synaptotagmins are integral membrane proteins of synaptic vesicles thought to serve as Ca(2+) sensors in the process of vesicular trafficking and exocytosis. Calcium binding to synaptotagmin-1 participates in triggering neurotransmitter release at the synapse (Fernandez-Chacon et al., 2001 [PubMed 11242035]).[supplied by OMIM, Jul 2010] (NCBI Entrez Gene Database, 6857)

Genes (7):
- SYT7 (synaptotagmin 7)
- GABRR2 (gamma-aminobutyric acid type A receptor subunit rho2)
- DDR2 (discoidin domain receptor tyrosine kinase 2)
- COL22A1 (collagen type XXII alpha 1 chain)
- CACNA1A (calcium voltage-gated channel subunit alpha1 A)
- SYT1 (synaptotagmin 1)
- POU1F1 (POU class 1 homeobox 1)
